Organism: Mus musculus
Source: MSigDB 2026.2.Mm, Mammalian Phenotype Ontology

Members (14):
Adamts17, Bmpr1b, Evx2, Fbn1, Gas1, Gdf5, Hoxd11, Hoxd12, Hoxd13, Pth, Ror2, Sfrp2, Shh, Tbx15

Set: MP_SHORT_METACARPAL_BONES
reduced length of the five bones of the forepaws that articulate proximally with the carpal bones and distally with the phalanges
Exact source: MP:0004634
